Compound: GEMCITABINE
Species: Homo sapiens
Database: Probes & Drugs

Targets (9):
- CMPK1 (cytidine/uridine monophosphate kinase 1): inhibitor
- PDE3A (phosphodiesterase 3A): biochemical pActivity 4.96
- PDE4D (phosphodiesterase 4D): biochemical pActivity 4.8
- REP: biochemical pActivity 5.31
- RRM1 (ribonucleotide reductase catalytic subunit M1): inhibitor; drug target
- RRM2 (ribonucleotide reductase regulatory subunit M2): inhibitor; drug target
- RRM2B (ribonucleotide reductase regulatory TP53 inducible subunit M2B): inhibitor; drug target
- SLC29A1 (solute carrier family 29 member 1 (Augustine blood group)): cellular pActivity 6.72
- TYMS (thymidylate synthetase): inhibitor
